DGIdb Drug Targets 2024
Organism: Homo sapiens
Source: Enrichr
Each entry lists protein targets of a drug or compound.

4SC 202: HDAC3, HDAC1, HDAC2, VEGFA, HDAC8
ABIRATERONE: AR, CYP17A1, APC, SRD5A3, SRD5A2, SRD5A1, TP53
ACARBOSE: MGAM, AMY2A, SI, LPL, GAA, SLC2A4
ACETYLDIGITOXIN: FXYD2, ATP1A4, ATP1A3, ATP1A2, ATP1B3, ATP1A1, ATP1B2, ATP1B1
ADAPALENE: RXRA, RXRB, RARG, RARB, USP1, RARA, RXRG
AG1295: FLT3, ATAD5, SMN1, NPC1, SMN2
ALECTINIB: RET, IDH2, BRAF, ROS1, TP53, ALK, EML4
ALENDRONATE: FDPS, MVK, VDR, PLAU, SOST, ESR2, CYP19A1, PTPN4
ALFUZOSIN: GAA, EHMT2, ADRA1D, ADRA1B, ADRA1A, HSD17B10
ALITRETINOIN: RXRA, VDR, RXRB, RARG, RARB, EHMT2, RARA, RXRG
ALPROSTADIL: CYP2C9, PTGER1, PTGER2, CYP2D6, CYP1A2, CYP3A4, CYP2C19
ALSEROXYLON: ADRA1D, ADRA1B, ADRA2C, SLC18A2, ADRA1A, ADRA2B
ALTIRATINIB: NTRK2, NTRK3, NTRK1, TEK, KDR, MET
AMCINONIDE: AR, IDH1, ANXA1, GMNN, HIF1A, NR3C1, NPSR1
AMG900: CCNE1, MYC, AURKA, AURKC, AURKB
AMILORIDE: SCNN1G, SCNN1D, SCNN1B, SCNN1A, EHMT2, HSD17B10
AMINOGLUTETHIMIDE: TG, CYP11A1, TFF3, CYP1B1, GGT1, CYP19A1, GNRH1
AMUVATINIB: PDGFRB, RET, PDGFRA, RAD51, FLT3, KIT, MET
ARI 3037MO: HCAR3, NNMT, HCAR2, DGAT2, QPRT
AS703569: LYN, FLT3, KIT, AKT1, AURKA, BTK, ABL1, AURKB
ASTEMIZOLE: IDH1, EED, HRH1, GMNN, CYP2D6, HPSE, PPARD, TP53
AVELUMAB: STK11, CD274, MLH1, MSH6, MSH2, PMS2
AZD1480: RET, CSF3R, FLT3, JAK1, JAK2
AZD4547: AKT3, AKT1, FGFR1, HRAS, FGFR3, FGFR2
AZD6244: MAP2K5, MAP2K2, MAP2K3, MAP2K1, MAP2K6, MAP2K7
BARDOXOLONE METHYL: AR, IKBKB, KEAP1, AKT1, PPARG, NFE2L2
BECLOMETHASONE DIPROPIONATE: AR, IL1B, PTH, CSF2, BGLAP, NR3C1, NFE2L2
BENZQUINAMIDE: CHRM3, CHRM4, CHRM1, CHRM2, HRH1, CHRM5
BEPRIDIL: IDH1, KCNQ1, TNNC1, CACNA1A, SCN5A, EHMT2, ATP1A1, CALM1
BETHANIDINE: ADRA1D, SLC6A2, ADRA1B, ADRA2C, ADRA1A, ADRA2B, ADRA2A
BEXAROTENE: RXRA, BLM, KAT2A, RXRB, NR1H3, USP1, RXRG
BICALUTAMIDE: AR, CYP2B6, CFLAR, BAX, KLK3
BIFEPRUNOX: HTR2C, HTR2A, DRD2, HTR1A, DRD3
BMS 582949: MAPK11, MAPK12, AHSA1, MAPK13, MAPK14
BMS 690514: FLT1, ERBB4, FLT4, ERBB2, KDR, EGFR
BMS 754807: NTRK2, INSR, NTRK1, AXL, AKT1, MST1R, IGF1R, AURKB
BOSUTINIB: BCR, LYN, SRC, ABL1, BRAF, BRCA2, HCK
BRIGATINIB: FLT3, FGFR1, ROS1, EGFR, TP53, ALK, EML4
BUDESONIDE: CYP2C9, CYP2D6, CYP1A2, CYP3A4, CYP2C19, NR3C1
BUSPIRONE: ALDH1A1, PRL, DRD2, HTR1A, NFE2L2
